HSFY1 (heat shock transcription factor Y-linked 1)
Homo sapiens, ChEA3 tissue library, all tissues

Content: genes co-expressed with the factor in samples of this tissue

Co-expressed genes (300):
HSFY1P1, RP11-249L12.1, SPATA31A1, RP11-98J23.1, AKAP4, C21orf140, PRM2, U51561.1, CRISP2, GTSF1L, PRM1, SOFU1, SPATA31C1, RP11-384K6.6, CTA-246H3.8, HSFY2, CABS1, FSCB, RP11-527L4.9, SPATA31C2, HMGB4, C2orf78, DRICH1, TPD52L3, SPATA31A3,
TBC1D3F, GTF2IP12, RP11-266L9.3, TRIM42, TXNDC2, LRTM3, TCP11, C3orf22, CTC-441N14.4, RNF148, CTAGE1, MS4A14, ODF1, PRNT, CALR3, ACSBG2, CAPZA3, TMCO2, SPATA3, KIF2B, RP11-1379J22.7, SPPL2C, TPPP2, RP11-360D2.1, RP11-798K23.3,
LRRC37A6P, SMCP, SOX30, CCDC54, PPP1R2C, OR7E104P, DNAJB7, DUSP21, TBC1D28, SPATA31A5, TEX55, PGK2, TEX44, NSUN4, SPATA31D5P, TSSK6, RNF133, LRRC74A, GARIN6, SPATA31D1, RAD21L1, TMCO5B, SPZ1, SPATA31F2P, CCDC188,
RP11-848G14.5, GARIN3, TBATA, IRGC, RNF151, RP11-566K19.5, AC130709.1, SRRM5, C20orf173, RP11-1109M24.13, ACTL7A, RP11-404K5.2, SPACA4, TRMT5, DNAJB8, PRR30, EIF4BP8, PHF7, TMEM31, OR2H1, RP11-526D8.7, RP11-613H2.1, TSKS, OR7E156P, RP13-254B10.1,
RGS22, SPATA31F1, SPATA31A6, UBE2U, RP11-486O13.5, LRRC37A12P, NPIPB4, C16orf78, ADAM6, TMEM191A, GARIN1B, SPANXN5, RP4-816N1.8, SPATA31E1, BPIFA3, RP11-104H15.12, C20orf141, C11orf42, PRSS37, LRRC37A3, GTF2IP20, AKNAD1, FAM209A, C10orf62, FNDC8,
UBQLN3, RP11-24M17.5, RGPD3, UBQLNL, PRM3, ZNRF4, NPIPB6, RP11-114H24.2, GARIN2, SPEM1, ACTL7B, TNP1, TEX56P, FAM209B, H1-7, TMEM191C, OR11K1P, RNASEH1P2, RNASE11, RP5-1042K10.12, SUMO1P1, LELP1, NPIPB7, MROH2B, MROH5,
CIMAP1D, GARIN5B, CFAP144P1, SPATC1, GOLGA6L7, PRSS54, RP11-1023L17.2, UBL4B, CCDC196, TSSK3, SPANXN1, ACKR5, ACTRT2, TTLL8, TEKT5, PCSK4, TSSK2, IQCF4P, C10orf120, SLC6A10P, ZIM2, RP11-244K5.6, HOMER2P1, GOLGA6L10, OR7E101P,
NEFHP1, ASB12, RP11-402G3.5, RP11-457D20.2, ETNK2, RP11-505K9.4, RP11-726G1.1, GOLGA6L3P, FAM187B, RP11-578F21.4, AXDND1, GOLGA8F, TSPAN16, C9orf50, RP11-727F15.14, SPATA31D3, FAM186A, LRRC37A9P, BOD1L2, CTB-134H23.2, AC000095.12, CPAP, MEIOC, GOLGA6B, COX8C,
ELOA2, LMNTD2, RP11-162O14.1, RP11-162O14.2, GOLGA6D, DBIL5P, SEPTIN4, EVX2, TEX38, EVX1, SPEM2, GOLGA8T, RP11-91K8.4, EQTN, GOLGA6L2, GPR18, ZDHHC19, TSSK1B, RP11-823P9.3, GOLGA6L22, FAM238B, HOMER2P2, GARIN4, CCDC63, RP11-974F13.5,
NPHS2, CCDC185, TBC1D3P1, DNAJC4, RP11-100G15.12, GIGYF2, OR5E1P, CST13P, SPMIP4, RP11-566K19.9, GOLGA6C, TBC1D26, HCN4, FAM153B, FAM153A, GOLGA8O, H1-9P, GOLGA2P6, RP11-322N21.2, OVOS2P, ANO2, SPMAP1, HLA-F, SMKR1, GARIN1A,
TBC1D3G, RTP5, RP11-508N22.9, SPATA12, TRIM17, GOLGA6A, GOLGA6L6, TMPRSS4, SSMEM1, GOLGA8K, DDI1, RP11-74E24.2, VCY, VCY1B, GOLGA6L5P, SPATA32, KRT33A, SSUH2, AKAP3, LRRC37A4P, DCDC2C, USP6, HSPA1L, PRSS51, NUPR2,
FUNDC2P2, LRRC37A11P, GOLGA8G, ALLC, CYLC2, CBY2, ALMS1, NT5DC4, RP11-124L9.2, RP11-504G3.4, OXCT2, RP11-147L13.7, C16orf82, MS4A6E, FBXO39, TBC1D29P, RP11-483E23.2, TBC1D3P2, ENAM, C22orf31, RP11-15B24.3, FAM90A1, RFPL3S, RIMBP3, MARCHF10
